# vitamin E binding

Organism: Xenopus tropicalis
Source: Gene Ontology annotations
Aspect: molecular function
Evidence codes: IBA biological aspect of ancestor

Binding to a vitamin E, tocopherol, which includes a series of eight structurally similar compounds. Alpha-tocopherol is the most active form in humans and is a powerful biological antioxidant.

Genes annotated directly (1):
- ttpa (tocopherol (alpha) transfer protein): enables, IBA

Identifier: GO:0008431
Synonyms: tocopherol binding
Parent terms: is a vitamin binding; is a heterocyclic compound binding
